TRERF1 (transcriptional regulating factor 1)
Homo sapiens, ChEA3 tissue library, brain

Content: genes co-expressed with the factor in samples of this tissue

Co-expressed genes (300):
ACTN4P2, RP11-592P9.3, MTCO3P8, AMPD1, TAS2R19, WDR82P1, HEATR5B, RP11-640M9.4, ADAM20, CTD-2537I9.19, ZNF541, RP11-736I10.2, CBX5, CKAP5, CYP3A7-CYP3A51P, STMN1P2, PLK1, LCLAT1, SEPHS1P7, TCERG1, RP11-301G19.2, GPR21, SZT2, RP11-345P4.6, RP11-1084J3.3,
INHA, RP11-274B21.5, PNISR, SLC30A2, XXBAC-BPG541D20.6, XXBAC-BCX360G3.2, XXBAC-BPG554J19.2, RP1-76C18.1, RDH16, SSR1, SUMO2P8, UQCRBP2, NIPBL, CDC25C, MPHOSPH9, G3BP1, TAS2R64P, TMED11P, PPP6R3, ERVW-1, POGZ, NPIPA7, DNM1P51, SUMO2P14, ATF2,
SLF1, PPIP5K2, CKS2, POTEC, ZNF532, CTD-2566J3.2, ZSCAN30, SLC25A36, PUS7L, H2BW1, SFRP1, CYP3A7, PCNT, FNTB, EEF1A1P3, GADL1, RP11-746P2.6, ZNF519, CCDC14, CFAP69, OGT, PDCD4, HIGD1AP6, USP37, UBR2,
IKZF2, SULT1C5P, FAM25BP, THRAP3, MTND5P40, WDR27, OPRM1, DYNC2H1, PTBP2, MMS22L, CNMD, DPY19L2P1, LMO1, CENPC, MTF2, CSNK1A1, TP53BP1, CTD-2562G15.2, AKR1B15, DNAJC10, SLC4A8, CSPG4P12, AC008280.3, WDR48, KPNA2,
CAPN11, RP11-688H10.1, ZSCAN26, ESYT3, ARID1B, CKAP2, EXTL2, OR9N1P, ZNF571, MCM3, CCNF, TUBB, SIRPB1, AGBL4, AFDN, TRA2A, NUP88, GPATCH8, BTAF1, OGA, CYP4F62P, NOPCHAP1, G2E3, ZNF732, CPSF3,
ZNF471, MYLK3, NSD3, SERPIND1, FSIP2, DPYSL2, TRIM59, CHD2, RP11-748H22.1, RBM28, RP11-536C10.3, ADAM32, GOLGA8UP, XRN1, GLRA1, CDK12, ATXN3, RPL39P26, NMBR, GAPT, NONO, MED23, SYN3, CCDC180, DLG5,
RPL7P11, CTD-2343P13.1, SCAND2P, SLC22A25, AHCYP2, RP3-399J4.4, RP11-515E23.1, MUC4, PGAM4, WSB1, NUF2, GLG1, TSC22D2, CNOT7, SOX11, SPTLC3, FAM241A, DDX3P1, ZNF286A, ARID2, CNGB3, ZNF638, MOCOS, IGF1R, FRK,
GOLGA8A, SMG1, RP1-283E3.4, TET2, ZFP14, OR7E87P, YWHAQP6, KMT2E, BBX, RLF, SCGB3A2, SYNE2, LIG3, EEF1B2P7, C2orf15, NPIPB5, NR2C2, KDM2B, SRSF6, RPAP2, LRRK1, SALL2, EPM2AIP1, EPHA4, CIT,
CROCC, PCDHGA8, ZNF671, NXNL2, FOXG1, AC073333.1, IFIT1P1, DPY19L2, EFHC1, ANKLE1, WDPCP, MIPOL1, KNSTRN, MPDZ, TEX35, CCDC148, AP5M1, KMT2D, ACOT11, KLRD1, MTCO3P21, KYNU, KAT6B, RBM4B, CLASP1,
UPK2, ANP32E, LRRC37A4P, HDAC9, CTC-830E23.1, ANO5, ZRANB2, EFCAB3, ASB3, FGF4, HSF2, BMS1P1, AC105402.3, FBXO15, MARK2P17, TTC39C, TMEM212, TOP2A, NFAT5, TBC1D8, PRDM5, AC008072.1, USP17L2, HTN1, NPAP1,
TMEM31, HMG20A, GOLGA6L9, SKIDA1, AP002962.1, CYSLTR1, AGAP9, ZNF667, BLOC1S6, CTD-2026D20.3, RP11-216M21.1, ASTN2, GP6, SLC9A5, RP11-118D22.3, CH17-431G21.1, RAD21, SIN3A, ZNF207, KANSL1, PCMTD1, ZKSCAN3, ZNF8, PSG3, SCAF8,
RSPRY1, MARCHF6, RPL5P23, TOGARAM2, RPL37P15, EXPH5, MSL2, RP11-534L6.3, U91328.2, FBXO48, POU5F1P4, KIAA1328, C2CD5, CPNE1, LRP2, AGO4, TNRC18P1, DNAH1, TAF9B, IGFL4, INO80D, SPRYD4, CTD-2192J16.20, DELEC1, EPG5
